# TG(20:1(11Z)/18:1(11Z)/20:4(5Z,8Z,11Z,14Z))

Organism: Homo sapiens
Source: Harmonizome dataset HMDB Metabolites of Enzymes
Set type: metabolite
Association: protein-metabolite associations by manual literature curation
Measurement: association by literature curation

Genes (34):
APOA1, APOA4, APOA5, APOB, APOC3, APOE, CD36, CEL, CES1, CETP, CPT1A, CPT1B, CPT2, DGAT1, DGAT2, LIPA, LIPC, LIPE, LIPF, LIPG, LPL, MGLL, MOGAT1, MOGAT2, MOGAT3,
MTTP, P4HB, PLB1, PNLIP, PNLIPRP1, PNLIPRP2, PNPLA3, PNPLA4, SLC27A1

Link: http://www.hmdb.ca/metabolites/HMDB50479
